microRNA set: NFYA
Species: Homo sapiens
Database: miEAA, TransmiR Transcription factors precursor

microRNAs (401):
hsa-let-7a-1, hsa-let-7d, hsa-let-7f-1, hsa-mir-101-2, hsa-mir-10392, hsa-mir-10393, hsa-mir-10394, hsa-mir-10395, hsa-mir-10396a, hsa-mir-10398, hsa-mir-103a-1, hsa-mir-103a-2, hsa-mir-10400, hsa-mir-10523, hsa-mir-10525, hsa-mir-106b, hsa-mir-107, hsa-mir-1178, hsa-mir-1180, hsa-mir-1183, hsa-mir-12126, hsa-mir-12127, hsa-mir-12136, hsa-mir-1234, hsa-mir-1236,
hsa-mir-1238, hsa-mir-1244-1, hsa-mir-1255a, hsa-mir-1255b-2, hsa-mir-1266, hsa-mir-1276, hsa-mir-128-1, hsa-mir-1289-1, hsa-mir-1290, hsa-mir-1291, hsa-mir-1306, hsa-mir-1307, hsa-mir-130b, hsa-mir-1322, hsa-mir-148b, hsa-mir-151a, hsa-mir-153-1, hsa-mir-1537, hsa-mir-1539, hsa-mir-15a, hsa-mir-16-1, hsa-mir-17, hsa-mir-181a-2, hsa-mir-181b-2, hsa-mir-182,
hsa-mir-183, hsa-mir-1843, hsa-mir-185, hsa-mir-18a, hsa-mir-1908, hsa-mir-191, hsa-mir-1913, hsa-mir-1914, hsa-mir-19a, hsa-mir-19b-1, hsa-mir-20a, hsa-mir-210, hsa-mir-2110, hsa-mir-2116, hsa-mir-219a-1, hsa-mir-22, hsa-mir-2278, hsa-mir-2355, hsa-mir-23b, hsa-mir-24-1, hsa-mir-2467, hsa-mir-25, hsa-mir-26a-2, hsa-mir-27b, hsa-mir-2909,
hsa-mir-29b-2, hsa-mir-29c, hsa-mir-301a, hsa-mir-301b, hsa-mir-3064, hsa-mir-30a, hsa-mir-30c-1, hsa-mir-30c-2, hsa-mir-30e, hsa-mir-3122, hsa-mir-3133, hsa-mir-3134, hsa-mir-3137, hsa-mir-3143, hsa-mir-3150a, hsa-mir-3153, hsa-mir-3158-1, hsa-mir-3162, hsa-mir-3163, hsa-mir-3164, hsa-mir-3165, hsa-mir-3173, hsa-mir-3175, hsa-mir-3178, hsa-mir-3179-1,
hsa-mir-3179-4, hsa-mir-3181, hsa-mir-3183, hsa-mir-3188, hsa-mir-3192, hsa-mir-3193, hsa-mir-3198-2, hsa-mir-3199-2, hsa-mir-320b-2, hsa-mir-320e, hsa-mir-330, hsa-mir-339, hsa-mir-33a, hsa-mir-33b, hsa-mir-340, hsa-mir-345, hsa-mir-3610, hsa-mir-3615, hsa-mir-3618, hsa-mir-3620, hsa-mir-3648-2, hsa-mir-3651, hsa-mir-3652, hsa-mir-3654, hsa-mir-3655,
hsa-mir-3657, hsa-mir-3659, hsa-mir-3661, hsa-mir-3662, hsa-mir-3677, hsa-mir-3678, hsa-mir-3688-2, hsa-mir-378d-2, hsa-mir-3909, hsa-mir-3912, hsa-mir-3913-1, hsa-mir-3913-2, hsa-mir-3916, hsa-mir-3917, hsa-mir-3940, hsa-mir-425, hsa-mir-4258, hsa-mir-4308, hsa-mir-4312, hsa-mir-4315-1, hsa-mir-4315-2, hsa-mir-4329, hsa-mir-4420, hsa-mir-4423, hsa-mir-4427,
hsa-mir-4434, hsa-mir-4440, hsa-mir-4441, hsa-mir-4442, hsa-mir-4444-1, hsa-mir-4449, hsa-mir-4452, hsa-mir-4458, hsa-mir-4466, hsa-mir-4467, hsa-mir-4478, hsa-mir-4479, hsa-mir-4482, hsa-mir-4485, hsa-mir-4504, hsa-mir-4511, hsa-mir-4517, hsa-mir-4519, hsa-mir-451b, hsa-mir-4525, hsa-mir-4530, hsa-mir-454, hsa-mir-4639, hsa-mir-4642, hsa-mir-4644,
hsa-mir-4646, hsa-mir-4648, hsa-mir-4651, hsa-mir-4653, hsa-mir-4659a, hsa-mir-4663, hsa-mir-4665, hsa-mir-4666a, hsa-mir-4667, hsa-mir-4676, hsa-mir-4677, hsa-mir-4680, hsa-mir-4690, hsa-mir-4691, hsa-mir-4695, hsa-mir-4709, hsa-mir-4720, hsa-mir-4721, hsa-mir-4726, hsa-mir-4727, hsa-mir-4728, hsa-mir-4729, hsa-mir-4733, hsa-mir-4745, hsa-mir-4747,
hsa-mir-4748, hsa-mir-4751, hsa-mir-4753, hsa-mir-4754, hsa-mir-4757, hsa-mir-4767, hsa-mir-4774, hsa-mir-4775, hsa-mir-4777, hsa-mir-4779, hsa-mir-4781, hsa-mir-4793, hsa-mir-4795, hsa-mir-4796, hsa-mir-4797, hsa-mir-4800, hsa-mir-4999, hsa-mir-5001, hsa-mir-5004, hsa-mir-5047, hsa-mir-5088, hsa-mir-5090, hsa-mir-5187, hsa-mir-548bb, hsa-mir-548d-1,
hsa-mir-548e, hsa-mir-548f-3, hsa-mir-548k, hsa-mir-548l, hsa-mir-548o-2, hsa-mir-550a-1, hsa-mir-558, hsa-mir-5581, hsa-mir-5582, hsa-mir-564, hsa-mir-568, hsa-mir-5690, hsa-mir-5695, hsa-mir-5696, hsa-mir-5697, hsa-mir-5706, hsa-mir-571, hsa-mir-579, hsa-mir-581, hsa-mir-583, hsa-mir-586, hsa-mir-591, hsa-mir-593, hsa-mir-597, hsa-mir-600,
hsa-mir-6079, hsa-mir-6081, hsa-mir-6084, hsa-mir-609, hsa-mir-613, hsa-mir-6132, hsa-mir-6133, hsa-mir-616, hsa-mir-619, hsa-mir-620, hsa-mir-623, hsa-mir-625, hsa-mir-626, hsa-mir-629, hsa-mir-635, hsa-mir-636, hsa-mir-637, hsa-mir-638, hsa-mir-639, hsa-mir-640, hsa-mir-641, hsa-mir-643, hsa-mir-647, hsa-mir-6501, hsa-mir-6504,
hsa-mir-6508, hsa-mir-6514, hsa-mir-6515, hsa-mir-6529, hsa-mir-658, hsa-mir-664a, hsa-mir-664b, hsa-mir-6719, hsa-mir-6721, hsa-mir-6727, hsa-mir-6728, hsa-mir-6729, hsa-mir-6734, hsa-mir-6735, hsa-mir-6737, hsa-mir-6739, hsa-mir-6741, hsa-mir-6742, hsa-mir-6746, hsa-mir-6747, hsa-mir-6749, hsa-mir-6750, hsa-mir-6751, hsa-mir-6752, hsa-mir-6754,
hsa-mir-6759, hsa-mir-6761, hsa-mir-6762, hsa-mir-6764, hsa-mir-6766, hsa-mir-6767, hsa-mir-6768, hsa-mir-6774, hsa-mir-6777, hsa-mir-6778, hsa-mir-6780a, hsa-mir-6780b, hsa-mir-6782, hsa-mir-6783, hsa-mir-6784, hsa-mir-6785, hsa-mir-6786, hsa-mir-6790, hsa-mir-6791, hsa-mir-6793, hsa-mir-6796, hsa-mir-6797, hsa-mir-6798, hsa-mir-6799, hsa-mir-6800,
hsa-mir-6801, hsa-mir-6802, hsa-mir-6803, hsa-mir-6804, hsa-mir-6807, hsa-mir-6810, hsa-mir-6812, hsa-mir-6816, hsa-mir-6819, hsa-mir-6821, hsa-mir-6823, hsa-mir-6824, hsa-mir-6825, hsa-mir-6831, hsa-mir-6832, hsa-mir-6833, hsa-mir-6834, hsa-mir-6838, hsa-mir-6839, hsa-mir-6840, hsa-mir-6842, hsa-mir-6848, hsa-mir-6849, hsa-mir-6850, hsa-mir-6851,
hsa-mir-6854, hsa-mir-6855, hsa-mir-6871, hsa-mir-6873, hsa-mir-6877, hsa-mir-6878, hsa-mir-6879, hsa-mir-6883, hsa-mir-6884, hsa-mir-6885, hsa-mir-6889, hsa-mir-6890, hsa-mir-6891, hsa-mir-7-1, hsa-mir-7106, hsa-mir-7107, hsa-mir-7109, hsa-mir-7111, hsa-mir-7112, hsa-mir-7113, hsa-mir-7114, hsa-mir-761, hsa-mir-769, hsa-mir-7703, hsa-mir-7706,
hsa-mir-7845, hsa-mir-7854, hsa-mir-7974, hsa-mir-7976, hsa-mir-8055, hsa-mir-8066, hsa-mir-8072, hsa-mir-8077, hsa-mir-8086, hsa-mir-9-1, hsa-mir-922, hsa-mir-92a-1, hsa-mir-93, hsa-mir-933, hsa-mir-939, hsa-mir-940, hsa-mir-941-1, hsa-mir-941-2, hsa-mir-941-3, hsa-mir-941-4, hsa-mir-941-5, hsa-mir-942, hsa-mir-96, hsa-mir-9718, hsa-mir-9898,
hsa-mir-9899
